Relations of Homo sapiens FBLN7 in curated interaction databases, through Pathway Commons

FBLN7 interacts with ALB (BioGRID) [PMID 33961781]; ANGPT1 (BioGRID) [PMID 30924128]; APOA1 (BioGRID) [PMID 33961781]; ASPH (IntAct/BioGRID) [PMID 26186194, 28514442, 33961781]; CIBAR1 (BioGRID) [PMID 33961781]; CIT (BioGRID) [PMID 31586073]; CLNS1A (BioGRID) [PMID 26186194, 33961781]; CSNK1E (BioGRID) [PMID 33961781]; EDEM2 (IntAct/BioGRID) [PMID 26186194, 28514442, 33961781]; EGFR (BioGRID) [PMID 28065597]; HBA1 (BioGRID) [PMID 33961781]; HBA2 (BioGRID) [PMID 33961781]; HBB (BioGRID) [PMID 33961781]; HP (BioGRID) [PMID 33961781]; HSPA5 (IntAct/BioGRID) [PMID 26186194, 28514442, 33961781]; KIF20A (BioGRID) [PMID 31586073]; POFUT1 (BioGRID) [PMID 33961781]; PPIA (BioGRID) [PMID 33961781]; SELENBP1 (BioGRID) [PMID 33961781]; TUBB2B (BioGRID) [PMID 33961781]; TXNDC11 (IntAct/BioGRID) [PMID 26186194, 28514442, 33961781].